Phenotype: short range axon migration variant
Species: Caenorhabditis elegans
Database: WormBase phenotype annotations
Description: Animals exhibit axons with migration behaviors that differ from those observed in control animals before the axons reach a half-way point between opposing neural cords. In C. elegans this point is marked by the lateral seam cells between the ventral and dorsal cords.
Identifier: WBPhenotype:0001985
Parent terms: is a axon outgrowth variant

Genes whose perturbation gives this phenotype (2):
- unc-5 (Netrin receptor unc-5): (allele) WBPaper00038105
- unc-6 (Netrin unc-6): (allele) WBPaper00038105
